IPO4 (Homo sapiens): relations recorded in curated interaction databases

IPO4 interacts with ACBD5 (BioGRID) [PMID 34079125]; AGO2 (IntAct) [PMID 17932509]; AGR2 (BioGRID) [PMID 30575818]; AGRN (BioGRID) [PMID 29872149]; AIMP2 (BioGRID) [PMID 35546148]; AKAP5 (IntAct/BioGRID) [PMID 26496610]; ANKRD55 (BioGRID) [PMID 31620119]; ANPEP (BioGRID) [PMID 34709727]; APEX1 (BioGRID) [PMID 28986522]; APP (BioGRID) [PMID 21832049]; AR (BioGRID) [PMID 32814769]; ARFGEF1 (BioGRID) [PMID 35831314]; ARL4C (BioGRID) [PMID 35844135]; ASF1A (IntAct/BioGRID) [PMID 22407294, 26496610, 28514442, 29408485, 33961781, 35831314]; ASF1B (IntAct/BioGRID) [PMID 17353931, 20953179, 22407294, 28514442, 33961781, 35831314]; ATG16L1 (BioGRID) [PMID 37689310]; ATP5F1B (BioGRID) [PMID 26344197]; AXL (IntAct/BioGRID) [PMID 35384245]; BAG6 (IntAct/BioGRID) [PMID 26496610]; BAP1 (IntAct/BioGRID) [PMID 19615732, 29686263, 35446349]; BCL2L14 (IntAct/BioGRID) [PMID 30833792]; BIRC3 (BioGRID) [PMID 30948266]; BNIP5 (BioGRID) [PMID 33961781]; BRF2 (IntAct/BioGRID) [PMID 17353931]; C9orf78 (BioGRID) [PMID 35241646].
IPO4 interacts with CA9 (BioGRID) [PMID 23181366]; CAD (BioGRID) [PMID 26344197]; CBS (BioGRID) [PMID 22863883]; CCNF (BioGRID) [PMID 33729478, 36114006]; CDAN1 (IntAct/BioGRID) [PMID 22407294]; CDC42 (BioGRID) [PMID 31871319]; CDKN3 (BioGRID) [PMID 28675297]; CEBPD (IntAct/DIP/BioGRID) [PMID 20805509]; CENPA (BioGRID) [PMID 34079125]; CFTR (IntAct/BioGRID) [PMID 26618866, 36012204]; CHAF1A (BioGRID) [PMID 35831314]; CHAF1B (BioGRID) [PMID 35831314]; CHRM4 (BioGRID) [PMID 33961781]; CIAO1 (IntAct) [PMID 17353931]; CLEC16A (BioGRID) [PMID 36538041]; CLEC4D (BioGRID) [PMID 34709727]; CLEC4E (BioGRID) [PMID 34709727]; CLPP (BioGRID) [PMID 32628020]; COIL (BioGRID) [PMID 34079125]; COMTD1 (BioGRID) [PMID 33961781]; CPQ (HPRD) [PMID 12655004]; CSNK1G2 (IntAct/BioGRID) [PMID 32707033]; CTSB (BioGRID) [PMID 34709727]; CTSL (BioGRID) [PMID 34709727]; CTSS (BioGRID) [PMID 34709727].
IPO4 interacts with CUL3 (IntAct/BioGRID) [PMID 21145461, 35563538]; DDRGK1 (BioGRID) [PMID 32807901]; DNAJC7 (BioGRID) [PMID 33957083]; DNAJC9 (BioGRID) [PMID 33957083, 35271311]; DPP4 (BioGRID) [PMID 34709727]; DUSP23 (BioGRID) [PMID 28675297]; EEF1G (BioGRID) [PMID 26344197]; EEF2 (BioGRID) [PMID 26344197]; EFNB1 (BioGRID) [PMID 33961781]; EGFR (BioGRID) [PMID 23956138]; EGLN3 (BioGRID) [PMID 26972000]; EMG1 (BioGRID) [PMID 35271311]; ENO1 (BioGRID) [PMID 22658674]; EP300 (BioGRID) [PMID 33742100]; ESR1 (IntAct/BioGRID) [PMID 31527615]; ESR2 (BioGRID) [PMID 29509190]; FAM174A (BioGRID) [PMID 33961781]; FANCD2 (IntAct/DIP/BioGRID) [PMID 20805509]; FBXW7 (BioGRID) [PMID 25720964]; FGFR3 (IntAct/BioGRID) [PMID 35384245]; FLII (BioGRID) [PMID 35831314]; FLT1 (IntAct/BioGRID) [PMID 35384245]; FLT3 (IntAct/BioGRID) [PMID 35384245]; FLT4 (IntAct/BioGRID) [PMID 35384245]; FN1 (IntAct/BioGRID) [PMID 19738201].
IPO4 interacts with FSCN1 (BioGRID) [PMID 31298480]; GNB2 (BioGRID) [PMID 37689310]; GNS (BioGRID) [PMID 35831314]; GSTK1 (IntAct/BioGRID) [PMID 17353931]; H2BC10 (BioGRID) [PMID 34079125]; H2BC4 (BioGRID) [PMID 34079125]; H2BC6 (BioGRID) [PMID 34079125]; H2BC7 (BioGRID) [PMID 34079125]; H2BC8 (BioGRID) [PMID 34079125]; H3-3A (BioGRID) [PMID 14718166, 33961781, 35831314]; H3-3B (BioGRID) [PMID 14718166, 33961781, 35831314]; H3-4 (BioGRID) [PMID 20953179]; H3C1 (IntAct/BioGRID) [PMID 14718166, 19410544, 19498464, 22407294, 26527279, 28514442 and 2 more]; H3C10 (IntAct/BioGRID) [PMID 14718166, 19410544, 19498464, 22407294, 26527279, 28514442 and 2 more]; H3C11 (IntAct/BioGRID) [PMID 14718166, 19410544, 19498464, 22407294, 26527279, 28514442 and 2 more]; H3C12 (IntAct/BioGRID) [PMID 14718166, 19410544, 19498464, 22407294, 26527279, 28514442 and 2 more]; H3C2 (IntAct/BioGRID) [PMID 14718166, 19410544, 19498464, 22407294, 26527279, 28514442 and 2 more]; H3C3 (IntAct/BioGRID) [PMID 14718166, 19410544, 19498464, 22407294, 26527279, 28514442 and 2 more]; H3C4 (IntAct/BioGRID) [PMID 14718166, 19410544, 19498464, 22407294, 26527279, 28514442 and 2 more]; H3C6 (IntAct/BioGRID) [PMID 14718166, 19410544, 19498464, 22407294, 26527279, 28514442 and 2 more]; H3C7 (IntAct/BioGRID) [PMID 14718166, 19410544, 19498464, 22407294, 26527279, 28514442 and 2 more]; H3C8 (IntAct/BioGRID) [PMID 14718166, 19410544, 19498464, 22407294, 26527279, 28514442 and 2 more]; H4C1 (IntAct/BioGRID) [PMID 28514442, 33961781, 35831314]; H4C11 (IntAct/BioGRID) [PMID 28514442, 33961781, 35831314]; H4C12 (IntAct/BioGRID) [PMID 28514442, 33961781, 35831314].
IPO4 interacts with H4C13 (IntAct/BioGRID) [PMID 28514442, 33961781, 35831314]; H4C14 (IntAct/BioGRID) [PMID 28514442, 33961781, 35831314]; H4C15 (IntAct/BioGRID) [PMID 28514442, 33961781, 35831314]; H4C16 (IntAct/BioGRID) [PMID 28514442, 33961781, 35831314]; H4C2 (IntAct/BioGRID) [PMID 28514442, 33961781, 35831314]; H4C3 (IntAct/BioGRID) [PMID 28514442, 33961781, 35831314]; H4C4 (IntAct/BioGRID) [PMID 28514442, 33961781, 35831314]; H4C5 (IntAct/BioGRID) [PMID 28514442, 33961781, 35831314]; H4C6 (IntAct/BioGRID) [PMID 28514442, 33961781, 35831314]; H4C8 (IntAct/BioGRID) [PMID 28514442, 33961781, 35831314]; H4C9 (IntAct/BioGRID) [PMID 28514442, 33961781, 35831314]; HAPSTR1 (BioGRID) [PMID 35776542]; HAT1 (BioGRID) [PMID 20953179, 35831314]; HGS (IntAct/BioGRID) [PMID 32296183]; HSPA8 (BioGRID) [PMID 32687490]; HTT (IntAct/BioGRID) [PMID 25959826, 32814053]; IMP3 (HPRD) [PMID 12655004]; IPO5 (BioGRID) [PMID 22939629]; KCTD9 (BioGRID) [PMID 36055981]; KPNB1 (BioGRID) [PMID 26344197]; LIN28A (IntAct) [PMID 34816099]; LINC01554 (BioGRID) [PMID 30809309]; LMBR1L (BioGRID) [PMID 31073040]; LRRC31 (BioGRID) [PMID 33005030]; MED19 (IntAct) [PMID 15175163].
IPO4 interacts with MERTK (IntAct/BioGRID) [PMID 35384245]; MOV10 (BioGRID) [PMID 22658674]; MTNR1B (IntAct/BioGRID) [PMID 26514267]; MYC (IntAct/BioGRID) [PMID 17314511, 17353931, 29467282, 36424410]; MYL12A (BioGRID) [PMID 35271311]; MYL6 (BioGRID) [PMID 35831314]; MYSM1 (BioGRID) [PMID 32466590]; NASP (BioGRID) [PMID 35831314]; NCAPG (BioGRID) [PMID 35831314]; NEK6 (IntAct/BioGRID) [PMID 17353931]; NPPA (BioGRID) [PMID 33961781]; NPTN (BioGRID) [PMID 33961781]; NR2C2 (BioGRID) [PMID 30463901]; NTRK1 (BioGRID) [PMID 25921289]; NXF1 (BioGRID) [PMID 21965294]; ODAPH (BioGRID) [PMID 33961781]; P2RY6 (IntAct/BioGRID) [PMID 30833792]; PAFAH1B2 (IntAct) [PMID 26496610]; PARP1 (BioGRID) [PMID 34079125, 35013556]; PEX3 (BioGRID) [PMID 34079125]; PFKP (BioGRID) [PMID 35831314]; PHLDA3 (IntAct/BioGRID) [PMID 17353931]; PLEKHA4 (BioGRID) [PMID 31091453]; POLR1G (BioGRID) [PMID 34079125]; PRMT5 (BioGRID) [PMID 35831314].
IPO4 interacts with PRNP (BioGRID) [PMID 36543142]; PROSER2 (IntAct/BioGRID) [PMID 28514442, 33961781]; PSMC2 (BioGRID) [PMID 26344197]; PTEN (BioGRID) [PMID 28675297, 29117568]; PTP4A3 (IntAct/BioGRID) [PMID 17353931, 28675297]; PTPN7 (BioGRID) [PMID 28675297]; RAC1 (BioGRID) [PMID 31871319]; RAN (BioGRID) [PMID 35271311]; RANBP1 (BioGRID) [PMID 35271311]; RBBP4 (BioGRID) [PMID 35831314]; RBM4 (IntAct/BioGRID) [PMID 26496610]; RBX1 (BioGRID) [PMID 30349055]; RECQL4 (BioGRID) [PMID 29229926]; RHOA (IntAct/BioGRID) [PMID 31871319, 31980649]; RIPK4 (IntAct/BioGRID) [PMID 26972000]; RNF2 (BioGRID) [PMID 24457600]; RPL5 (BioGRID) [PMID 22939629]; RPS3A (BioGRID) [PMID 33961781, 35271311]; RPS8 (IntAct/BioGRID) [PMID 26186194, 28514442, 33961781, 35271311]; RUFY1 (BioGRID) [PMID 36282215]; RUVBL2 (BioGRID) [PMID 26344197]; SCN2B (BioGRID) [PMID 26186194, 33961781]; SENP3 (BioGRID) [PMID 33961781]; SGK1 (IntAct) [PMID 17353931]; SH2D3C (IntAct/BioGRID) [PMID 31980649].
IPO4 interacts with SH3BGRL (IntAct/BioGRID) [PMID 31980649]; SHC1 (IntAct/BioGRID) [PMID 31980649]; SIGLECL1 (IntAct/BioGRID) [PMID 28514442, 33961781]; SIRT7 (BioGRID) [PMID 22586326]; SLC16A11 (IntAct) [PMID 28666119]; SNAI1 (BioGRID) [PMID 29331416]; SNCA (BioGRID) [PMID 36634849]; SNRNP200 (BioGRID) [PMID 35831314]; SOX2 (IntAct/BioGRID) [PMID 23667531]; SPAG5 (DIP) [PMID 20805509]; SPICE1 (IntAct/BioGRID) [PMID 26638075]; STIP1 (BioGRID) [PMID 33239621]; STK4 (IntAct) [PMID 23386615]; STOM (IntAct/BioGRID) [PMID 27173435]; SYNCRIP (IntAct/BioGRID) [PMID 26496610]; TAF6 (BioGRID) [PMID 35831314]; TBK1 (BioGRID) [PMID 37506885]; TCP11L1 (IntAct/BioGRID) [PMID 32296183]; TES (BioGRID) [PMID 28378594]; TEX101 (IntAct/BioGRID) [PMID 30097533]; TFRC (BioGRID) [PMID 34709727]; TIPARP (BioGRID) [PMID 35439318]; TMPRSS11B (BioGRID) [PMID 34709727]; TMPRSS2 (BioGRID) [PMID 34709727]; TNPO1 (BioGRID) [PMID 22863883].
IPO4 interacts with TOP3B (BioGRID) [PMID 34709727]; TOR1AIP1 (IntAct/BioGRID) [PMID 26496610]; TPST2 (BioGRID) [PMID 33961781]; TPTE (BioGRID) [PMID 28675297]; TPTE2 (BioGRID) [PMID 28675297]; TRIM26 (DIP) [PMID 20805509]; TRIM28 (BioGRID) [PMID 29955894]; TRIM33 (BioGRID) [PMID 36261009]; TRIM67 (BioGRID) [PMID 36215168]; TRMT112 (BioGRID) [PMID 22863883]; UBE2O (BioGRID) [PMID 36273042]; UBR5 (DIP) [PMID 20805509]; UFL1 (BioGRID) [PMID 32807901]; VAV2 (IntAct/BioGRID) [PMID 18654987]; VCP (BioGRID) [PMID 26344197]; VIRMA (BioGRID) [PMID 29507755]; WDR5 (BioGRID) [PMID 33022573]; XPO1 (DIP) [PMID 20805509]; XRCC4 (BioGRID) [PMID 35831314]; ZC3H7A (BioGRID) [PMID 29395067]; ZNF330 (BioGRID) [PMID 34079125]; ZNF598 (BioGRID) [PMID 28685749]; ZRANB1 (BioGRID) [PMID 35944360]; ZWINT (IntAct/BioGRID) [PMID 26496610].
IPO4 is in a complex with ASF1A (CORUM) [PMID 14718166, 22407294]; ASF1B (CORUM) [PMID 14718166]; CDAN1 (CORUM) [PMID 22407294]; CHAF1A (CORUM) [PMID 14718166]; CHAF1B (CORUM) [PMID 14718166]; H3-3A (CORUM) [PMID 14718166]; H3-3B (CORUM) [PMID 14718166]; H3C1 (CORUM) [PMID 14718166, 22407294]; H3C10 (CORUM) [PMID 14718166, 22407294]; H3C11 (CORUM) [PMID 14718166, 22407294]; H3C12 (CORUM) [PMID 14718166, 22407294]; H3C2 (CORUM) [PMID 14718166, 22407294]; H3C3 (CORUM) [PMID 14718166, 22407294]; H3C4 (CORUM) [PMID 14718166, 22407294]; H3C6 (CORUM) [PMID 14718166, 22407294]; H3C7 (CORUM) [PMID 14718166, 22407294]; H3C8 (CORUM) [PMID 14718166, 22407294]; H4C1 (CORUM) [PMID 14718166, 22407294]; H4C11 (CORUM) [PMID 14718166, 22407294]; H4C12 (CORUM) [PMID 14718166, 22407294]; H4C13 (CORUM) [PMID 14718166, 22407294]; H4C14 (CORUM) [PMID 14718166, 22407294]; H4C15 (CORUM) [PMID 14718166, 22407294]; H4C16 (CORUM) [PMID 14718166, 22407294]; H4C2 (CORUM) [PMID 14718166, 22407294].
IPO4 is in a complex with H4C3 (CORUM) [PMID 14718166, 22407294]; H4C4 (CORUM) [PMID 14718166, 22407294]; H4C5 (CORUM) [PMID 14718166, 22407294]; H4C6 (CORUM) [PMID 14718166, 22407294]; H4C8 (CORUM) [PMID 14718166, 22407294]; H4C9 (CORUM) [PMID 14718166, 22407294]; HAT1 (CORUM) [PMID 14718166]; HIRA (CORUM) [PMID 14718166]; NASP (CORUM) [PMID 14718166]; RBBP4 (CORUM) [PMID 14718166].